Disease: congenital dyserythropoietic anemia
Species: Saccharomyces cerevisiae S288C
Database: Alliance of Genome Resources disease annotations
Description: A congenital hemolytic anemia characterized by ineffective erythropoiesis, and resulting from a decrease in the number of red blood cells (RBCs) in the body and a less than normal quantity of hemoglobin in the blood.
Identifier: DOID:1338
Synonyms: Congenital Dyserythropoietic Anemias; congenital dyshaematopoietic anaemia
Parent terms: is a congenital hemolytic anemia
Child terms with annotated genes: Majeed syndrome (1); congenital dyserythropoietic anemia type II (1)
Evidence codes: IEA electronic annotation

Associated genes (1):
- BNI1 (formin BNI1): implicated via orthology, IEA based on Diaph3 (Mmu)

Further genes annotated to more specific terms (2):
- SEC23 (GTPase-activating protein SEC23)
- PAH1 (phosphatidate phosphatase PAH1)
